Organism: Drosophila melanogaster
Source: FlyBase gene groups

Members (6):
- Fer1HCH (Ferritin 1 heavy chain homologue)
- Fer3HCH (Ferritin 3 heavy chain homologue)
- fh (frataxin)
- Mco1 (Multicopper oxidase 1)
- Mco3 (Multicopper oxidase 3)
- Mco4 (Multicopper oxidase 4)

Gene group: Ferroxidases (FOXS)
Identifier: FBgg0001030
Parent terms: subgroup of Metal ion oxidoreductases (OXRMI)
